Acyl-coa oxidases (ACAO)
Drosophila melanogaster, FlyBase gene groups

Identifier: FBgg0000991
Parent terms: subgroup of Ch-ch oxidoreductases, oxygen as acceptor (OXRCHCHO)

Members (6):
- Acox3 (Acyl-CoA oxidase 3)
- Acox57D-d (acyl-Coenzyme A oxidase at 57D distal)
- Acox57D-p (acyl-Coenzyme A oxidase at 57D proximal)
- ACOX1 (acyl-CoA oxidase 1)
- CG17544 (uncharacterized protein)
- CG4586 (uncharacterized protein)
